Organism: Rattus norvegicus
Source: Gene Ontology annotations
Aspect: biological process
Evidence codes: IBA biological aspect of ancestor; IEA electronic annotation; IMP mutant phenotype; ISO sequence orthology; ISS sequence or structural similarity

Genes annotated directly (17):
- Disc1 (DISC1 scaffold protein): acts upstream of or within, ISO
- Immt (inner membrane mitochondrial protein): acts upstream of or within, ISO
- Afg3l2 (AFG3 like matrix AAA peptidase subunit 2): involved in, IEA; ISO
- ENSRNOG00000066493: involved in, IEA
- Mfn2 (mitofusin 2): involved in, IMP PMID:25147362
- Micu3: involved in, IBA
- Slc8b1 (solute carrier family 8 member B1): involved in, ISS; IEA; ISO; ISS PMID:20018762
- C1h19orf12 (similar to human chromosome 19 open reading frame 12): involved in, IEA; ISO
- Anxa6 (annexin A6): involved in, IBA; ISO
- Pdzd8 (PDZ domain containing 8): involved in, IEA; IBA; ISO
- Micu2: involved in, IBA; IEA; ISO
- Micu1: involved in, ISS; IBA; ISO
- Mcub: involved in, IEA; IBA; ISO
- Mcu: involved in, IMP PMID:22425903; IEA; IBA; ISO
- Maip1 (matrix AAA peptidase interacting protein 1): involved in, ISS; IEA; ISO
- Letm1 (leucine zipper and EF-hand containing transmembrane protein 1): involved in, ISS; IEA; ISO
- Slc8a3 (solute carrier family 8 member A3): involved in, ISS; IEA; ISO

Further genes annotated to more specific terms (13):
AABR07005775.1, Atp2a1, Bnip3, ENSRNOG00000066670, Grin1, Grin2a, Mcur1, Nol3, Prkce, Rap1gds1, Slc25a23, Slc25a27, Tgm2

GO term: mitochondrial calcium ion homeostasis
Any process involved in the maintenance of an internal steady state of calcium ions within the cytoplasm of a cell or between mitochondria and their surroundings.
Identifier: GO:0051560
Synonyms: calcium ion homeostasis in mitochondria; calcium ion homeostasis in mitochondrion; mitochondrial calcium ion concentration regulation; regulation of calcium ion concentration in mitochondria; regulation of calcium ion concentration in mitochondrion; regulation of mitochondrial calcium ion concentration
Parent terms: is a intracellular calcium ion homeostasis
Child terms with annotated genes: positive regulation of mitochondrial calcium ion concentration (12); negative regulation of mitochondrial calcium ion concentration (6)
